Disease: anterior segment dysgenesis 5
Species: Homo sapiens
Database: Rat Genome Database disease ontology annotations
Description: An anterior segment dysgenesis that has material basis in heterozygous mutation in the PAX6 gene on chromosome 11p13.
Identifier: DOID:0080610
Synonyms: anterior segment dysgenesis 5, multiple subtypes; anterior segment dysgenesis 5, multiple types; anterior segment dysgenesis 5, Peters anomaly subtype; ASGD5
Parent terms: is a anterior segment dysgenesis
Child terms with annotated genes: Peters anomaly (16)
Evidence codes: IAGP association of genotype and phenotype

Genes annotated directly (3):
- CYP1B1 (cytochrome P450 family 1 subfamily B member 1): IAGP from ClinVar PMID:10655546; IAGP from ClinVar PMID:11527932; IAGP from ClinVar PMID:11558822
- PITX2 (paired like homeodomain 2): IAGP from ClinVar; IAGP from ClinVar PMID:15378534; IAGP from ClinVar PMID:25741868; 1 more
- PAX6 (paired box 6): IAGP from ClinVar; IAGP from OMIM; IAGP from ClinVar PMID:10234503; 10 more

Further genes annotated to more specific terms (13):
BMP4, FAT1, B3GLCT, RARG, DAB1, FAT4, CAPRIN2, EPHB2, PRPF8, PITRM1, BCOR, ARHGAP35, COL4A1
